RP11-894P9.1
Homo sapiens, miEAA, NPInter mature

microRNAs (4):
- hsa-miR-187-3p
- hsa-miR-543
- hsa-miR-9-5p
- hsa-miR-106a-3p
